# mate searching variant

Organism: Caenorhabditis elegans
Source: WormBase phenotype annotations

Any variation in the ability of an animal to search for a mate compared to control. In C. elegans, this is defined by failure of the leaving assay.

Genes whose perturbation gives this phenotype (3):
- mab-3 (Protein male abnormal 3): (allele) WBPaper00032414
- lin-32 (Protein lin-32): (allele) WBPaper00032414
- daf-2 (Insulin-like receptor subunit beta;Protein kinase domain-containing protein;receptor protein-tyrosine kinase): (allele) WBPaper00041718

Further genes annotated to more specific terms (4):
- lov-1 (Location of vulva defective 1)
- pdf-1 (Pigment dispersing factor homolog pdf-1)
- pdfr-1 (Calcitonin receptor-like protein 1)
- pkd-2 (Polycystin-2)

Identifier: WBPhenotype:0004031
Parent terms: is a pre hermaphrodite contact variant
Child terms with annotated genes: leaving assay defective (6)
